Organism: Homo sapiens
Source: Harmonizome dataset COSMIC Cell Line Gene Mutation Profiles
Set type: cell line
Association: gene-cell line associations by mutation of gene in cell line
Measurement: gene mutation by data aggregation

Genes (272):
STRA6, EPPK1, SANBR, TMPRSS11B, KIF15, ADGRV1, KRTAP5-2, PIGT, UNC5D, NDST3, PDIK1L, ITIH5, OSMR, ZFHX4, TLR9, LMBR1L, ITPRIPL2, CACNA1E, EPHA1, FSCB, TBX10, SLIT1, PRKCE, LOC390956, PCNX1,
SYCP2L, CRNKL1, FHIP2B, MUC4, PISD, TCF20, PCDH17, ADCY7, HSPA13, MYO5B, CCR5, FANK1, CYB5R5, UNC79, PCSK5, TMEM115, PPRC1, SCN5A, GRAMD1C, TNFSF11, TLN2, AVIL, GAREM1, CLCA1, GSTM2,
NKX3-1, GGTLC2, FCN3, RLN1, TGFB1I1, PCDHGB2, SVIL, PLXNA2, SF3A2, LEPR, ZFYVE27, STK36, SNX13, CACNA1G, KIF5A, LPAR3, TTLL3, FRY, SIPA1L3, NRAS, GABBR1, ENC1, NT5C2, ETV6, PKN1,
SH3GLB2, ATP8B1, FBXW10, ZNF462, MIIP, FAM169BP, MANSC1, PRKD2, PRSS1, CEP290, CNIH3, COL2A1, CYP17A1, CSRNP3, CCT5, MAP3K4, TSSK3, SPRR2B, SIPA1L2, PTPN13, CBS, MUC2, TCEA3, D2HGDH, PRTG,
NHERF4, PSAP, OPRK1, FAT1, CCDC137, TRRAP, TRIM42, GPR179, KIAA1671, TTBK1, FGF14, PARD3, TXNRD1, TNIP1, FAM131B, CRIPAK, MYO16, SEL1L3, HEATR5A, RTTN, TATDN3, USP30, NHSL3, NOTCH3, ANKRD39,
IARS1, ZNF84, WNT7A, ANXA13, HERC1, PCDH19, ADGRG7, RPS6KA2, VSIG1, TAF1C, HS6ST2, SLC9A3, FLNB, DDB1, H3-3A, ARHGAP9, DNAH7, RBM14, STK3, SH2B2, KDM6B, UHRF2, RELN, PDE4D, KMT2D,
CBFA2T3, SETD5, DNAH5, BLTP2, NEK10, MTERF1, VPS13D, ZNF525, ZFC3H1, ITGA4, RAP1GDS1, ASCC1, PM20D1, MAN2A1, GPBP1, GAGE1, ZNF446, DCTN1, HACL1, OR10P1, NSMF, EPB41L1, PHC2, CHD2, C1R,
KIAA0232, ASPM, FAM171A1, CLSPN, ANKRD11, HOMER2, CARD16, ANO5, DNAAF1, NOTCH4, CACNA1A, CNTN3, POMT2, MAP3K5, PSG2, CEP104, TAB2, TGFB1, FAH, DTX4, SIMC1, PLCB2, CLASP2, AGL, LYZL6,
TNKS, FAM234B, CLEC18B, PCDHA2, TUBGCP6, GRIN3A, EPHA3, CBX5, RINT1, HCN1, OGDHL, GAREM2, COL11A2, NAGLU, ADGRB1, KCNK18, FRAS1, ELAC2, ELN, ATAD2B, ZNF208, MUC16, PLEC, CRYBB3, H1-1,
EVPLL, KRT10, PPL, LMLN, SUPT6H, ITGA7, NBEA, ADH1A, ZC3H4, TMEM87B, REST, HLA-C, GPATCH8, NELL2, KCNA10, AKR1B1, CFAP44, APIP, RPAP1, RMDN2, EFNB1, TRPM8, GPR180, DNAH17, ZNF783,
DOCK2, OR1D2, NPEPPS, LRRC63, TPR, SLC17A7, CSPG4, SLC4A7, GOSR1, SIRT7, SOAT1, NYAP2, LSM1, CASZ1, ATXN1, OR4K5, SLC39A8, CCHCR1, UNC50, CSHL1, GTPBP4, ADCY6

Set: 697
Human B cell precursor leukemia; established from the bone marrow of a 12-year-old boy with acute lymphoblastic leukemia (cALL) at relapse in 1979. (BRENDA Tissue and Enzyme Source Ontology, BTO_0001969)
